breast disease
Rattus norvegicus, Rat Genome Database disease ontology annotations

A disease of anatomical entity that is located in the breast.

Identifier: DOID:3463
Synonyms: breast diseases; endocrine breast disease; endocrine breast diseases
Parent terms: is a skin disease
Child terms with annotated genes: ulnar-mammary syndrome (1); mastitis (5); gynecomastia (24); Amastia (3); Lactation Disorders (1); Breast Neoplasms (7500)
Further genes annotated only to more specific terms: 7506
Evidence codes: ISO sequence orthology

Genes annotated directly (1):
- Tp63 (tumor protein p63): ISO from CTD PMID:11462173
